Organism: Mus musculus
Source: miEAA, NPInter mature

microRNAs (2):
mmu-miR-883b-3p, mmu-miR-883a-3p

microRNA set: Prkaa1
